calcium,diacylglycerol-dependent serine/threonine kinase activity
Macaca mulatta, Gene Ontology annotations

Calcium-dependent catalysis of the reaction: ATP + a protein = ADP + a phosphoprotein. This reaction is activated in the presence of diacylglycerol and calcium.

Identifier: GO:0004698
Synonyms: calcium-dependent PKC activity; conventional protein kinase C activity
Parent terms: is a diacylglycerol-dependent serine/threonine kinase activity; is a calcium-dependent protein serine/threonine kinase activity
Aspect: molecular function
Evidence codes: IEA electronic annotation

Genes annotated directly: enables, IEA (5):
PRKCB PRKCG PRKCD PRKCA PRKCE
